Fusarium fujikuroi IMI 58289: curated Gene Ontology annotations
Source: UniProt-GOA
Evidence codes: EXP inferred from experiment; ISS sequence or structural similarity

cytoplasm (cellular component, GO:0005737)
- cipC (Virulence factor cipC): located in, ISS
- VEL1 (Developmental and secondary metabolism regulator VEL1): located in, ISS

extracellular region (cellular component, GO:0005576)
- FUS4 (Secreted aspartic protease FUS4): located in, ISS

nucleus (cellular component, GO:0005634)
- VEL1: located in, EXP PMID:20572938
- sge1 (Global transcription regulator sge1): located in, EXP PMID:25115968
- LAE1 (Secondary metabolism regulator LAE1): located in, EXP PMID:20572938
- apf2 (Apicidin F cluster transcription factor apf2): located in, EXP PMID:25058475

plasma membrane (cellular component, GO:0005886)
- BEA3 (ABC transporter BEA3): located in, EXP PMID:27750383

(2E,6E)-farnesyl diphosphate synthase activity (molecular function, GO:0004337)
- GGS2 (Geranylgeranyl pyrophosphate synthase 2): enables, ISS

15-cis-phytoene synthase activity (molecular function, GO:0046905)
- carRA (Bifunctional lycopene cyclase/phytoene synthase): enables, EXP PMID:12172798

aldehyde dehydrogenase (NAD+) activity (molecular function, GO:0004029)
- FUS7 (Putative aldehyde dehydrogenase FUS7): enables, ISS

beta-carotene 15,15'-dioxygenase activity (molecular function, GO:0003834)
- carX (Carotenoid dioxygenase carX): enables, EXP PMID:17293483

dimethylallyltranstransferase activity (molecular function, GO:0004161)
- GGS2: enables, ISS

ent-copalyl diphosphate synthase activity (molecular function, GO:0009905)
- CPS/KS (Bifunctional ent-kaurene synthase): enables, EXP PMID:10803977

ent-kaurene oxidase activity (molecular function, GO:0052615)
- P450-4 (Ent-kaurene oxidase P450-4): enables, EXP PMID:11472927

ent-kaurene synthase activity (molecular function, GO:0009899)
- CPS/KS: enables, EXP PMID:10803977

geranylgeranyl diphosphate synthase activity (molecular function, GO:0004311)
- GGS2: enables, ISS

lycopene beta cyclase activity (molecular function, GO:0045436)
- carRA: enables, EXP PMID:12172798
